Term: biliary tract cancer
Species: Homo sapiens
Database: DISEASES (Jensen lab), knowledge channel; confidence from 1 to 5
Description: A hepatobiliary system cancer that results in malignant growth located in the gallbladder or located in the bile duct.
Identifier: DOID:4607
Synonyms: malignant tumour of biliary tract
Parent terms: is a hepatobiliary system cancer
Child terms with annotated genes: bile duct cancer (34)

Genes annotated directly: confidence 5, MedlinePlus (34):
TSC1, PTPN3, ROBO2, PIK3CA, ARAF, PEG3, BAP1, RNF43, TP53, LAMA2, PBRM1, IDH1, TERT, RADIL, ERBB3, NF1, BRCA1, EGFR, BRCA2, PTEN, SMAD4, NRAS, RB1, FGFR2, IDH2,
KMT2C, KRAS, PCDHA13, BRAF, CDK6, NDC80, ARID1A, MET, GNAS
